PDK3
Homo sapiens, miEAA, miRTarBase mature

microRNAs (55):
hsa-miR-10a-5p, hsa-miR-10b-5p, hsa-miR-1227-3p, hsa-miR-181a-5p, hsa-miR-181b-5p, hsa-miR-181c-5p, hsa-miR-181d-5p, hsa-miR-196a-3p, hsa-miR-3160-5p, hsa-miR-3190-5p, hsa-miR-3200-3p, hsa-miR-329-3p, hsa-miR-339-5p, hsa-miR-340-3p, hsa-miR-3613-3p, hsa-miR-362-3p, hsa-miR-3622a-3p, hsa-miR-3622b-3p, hsa-miR-369-3p, hsa-miR-374c-5p, hsa-miR-377-3p, hsa-miR-377-5p, hsa-miR-3926, hsa-miR-4252, hsa-miR-4262,
hsa-miR-4421, hsa-miR-452-5p, hsa-miR-4537, hsa-miR-455-3p, hsa-miR-4676-3p, hsa-miR-4684-5p, hsa-miR-4786-5p, hsa-miR-4793-3p, hsa-miR-5007-3p, hsa-miR-508-5p, hsa-miR-548s, hsa-miR-5699-3p, hsa-miR-593-3p, hsa-miR-6086, hsa-miR-6499-3p, hsa-miR-6512-3p, hsa-miR-6516-5p, hsa-miR-655-3p, hsa-miR-658, hsa-miR-6720-5p, hsa-miR-6732-3p, hsa-miR-6765-3p, hsa-miR-6771-3p, hsa-miR-6818-3p, hsa-miR-6827-3p,
hsa-miR-6849-3p, hsa-miR-6895-3p, hsa-miR-766-3p, hsa-miR-7703, hsa-miR-892c-3p
